GO term: methylglyoxal catabolic process
Species: Candida albicans SC5314
Database: Gene Ontology annotations
Description: The chemical reactions and pathways resulting in the breakdown of methylglyoxal, CH3-CO-CHO, the aldehyde of pyruvic acid.
Identifier: GO:0051596
Synonyms: methylglyoxal breakdown; methylglyoxal catabolism; methylglyoxal degradation
Parent terms: is a methylglyoxal metabolic process; is a ketone catabolic process; is a aldehyde catabolic process; is a cellular detoxification of methylglyoxal
Aspect: biological process
Evidence codes: IBA biological aspect of ancestor; IDA direct assay; IMP mutant phenotype

Genes annotated directly (1):
- GLX3 (glutathione-independent methylglyoxalase): acts upstream of or within, IDA PMID:24302734; IMP PMID:24302734 | involved in, IBA
